Synaptic term: structural constituent of postsynaptic density
Species: Homo sapiens
Database: SynGO
GO term: GO:0098919

Annotated genes (11):
- CTNND2 (catenin delta 2): PMID 17687028 (intacttissue, cultneuron, confocal, wb, generic, ip, overexpression, antibody)
- DLG1 (discs large MAGUK scaffold protein 1): PMID 20133708 (intacttissue, patchclamp, generic, wb, knockout, overexpression, antibody)
- DLG2 (discs large MAGUK scaffold protein 2): PMID 17046693 (intacttissue, cultneuron, confocal, patchclamp, field, generic, wb, generic, knockout, rnai, overexpression, antibody)
- DLG3 (discs large MAGUK scaffold protein 3): PMID 20357126 (cultneuron, confocal, frap, overexpression, antibody)
- DLG4 (discs large MAGUK scaffold protein 4): PMID 21525273 (intacttissue, cultneuron, em, confocal, rnai, antibody)
- DLGAP1 (DLG associated protein 1): PMID 22328512 (cultneuron, patchclamp, generic, overexpression)
- MAGI2 (membrane associated guanylate kinase, WW and PDZ domain containing 2): PMID 22593065 (cultneuron, confocal, rnai, overexpression, antibody)
- MPP2 (MAGUK p55 scaffold protein 2): PMID 27756895 (intacttissue, cultneuron, nonneuron, cellfree, confocal, wb, generic, y2h, generic, overexpression, antibody); PMID 26880549 (intacttissue, nonneuron, patchclamp, wb, ip, generic, rnai, overexpression, antibody)
- SHANK1 (SH3 and multiple ankyrin repeat domains 1): PMID 18272690 (intacttissue, cultneuron, em, confocal, generic, wb, generic, knockout)
- SHANK2 (SH3 and multiple ankyrin repeat domains 2): PMID 21217644 (intacttissue, cultneuron, em, confocal, rnai, overexpression)
- SHANK3 (SH3 and multiple ankyrin repeat domains 3): PMID 10433269 (intacttissue, wb, y2h, generic, antibody); PMID 27161151 (intacttissue, confocal, generic, wb, knockout); PMID 21217644 (intacttissue, cultneuron, em, confocal, rnai, overexpression)
